Gene set: Thiolase-like, subgroup
Species: Homo sapiens
Database: Harmonizome dataset InterPro Predicted Protein Domain Annotations
Link: https://www.ebi.ac.uk/interpro/entry/IPR016038
Set type: protein domain
Association: protein-protein domain associations by sequence similarity to domain signatures
Measurement: association by computational motif search

Genes (10):
FASN, HMGCS2, ACAT2, HMGCS1, ACAA1, SCP2, OXSM, ACAT1, ACAA2, HADHB
